vulvar disease
Xenopus laevis, Alliance of Genome Resources disease annotations

A female reproductive system disease that is located in the vulva.

Identifier: DOID:2059
Synonyms: vulvar diseases
Parent terms: is a female reproductive system disease
Child terms with annotated genes: vulvitis (7); Vulvar Neoplasms (11)
Evidence codes: IEA electronic annotation

Associated genes (12):
- chek2.L (checkpoint kinase 2 L homeolog): implicated via orthology, IEA based on CHEK2 (Hsa)
- esr1.L (estrogen receptor 1 L homeolog): marker via orthology, IEA based on ESR1 (Hsa)
- esr1.S (estrogen receptor 1 S homeolog): marker via orthology, IEA based on ESR1 (Hsa)
- esr2.L (estrogen receptor 2 L homeolog): marker via orthology, IEA based on ESR2 (Hsa)
- fhit.L (fragile histidine triad L homeolog): marker via orthology, IEA based on FHIT (Hsa)
- fhit.S (fragile histidine triad S homeolog): marker via orthology, IEA based on FHIT (Hsa)
- mlh1.S (mutL homolog 1 S homeolog): marker via orthology, IEA based on MLH1 (Hsa)
- msh2.L (mutS homolog 2 L homeolog): marker via orthology, IEA based on MSH2 (Hsa)
- tp53.L (tumor protein p53 L homeolog): marker via orthology, IEA based on TP53 (Hsa)
- tp53.S (tumor protein p53 S homeolog): marker via orthology, IEA based on TP53 (Hsa)
- tp73.L (tumor protein p73 L homeolog): marker via orthology, IEA based on TP73 (Hsa)
- tp73.S (tumor protein p73 S homeolog): marker via orthology, IEA based on TP73 (Hsa)

Further genes annotated to more specific terms (18):
- akt1.L (AKT serine/threonine kinase 1 L homeolog)
- akt1.S (AKT serine/threonine kinase 1 S homeolog)
- cdc25a.L (cell division cycle 25A L homeolog)
- cdc25a.S (cell division cycle 25A S homeolog)
- cdc25b.L (cell division cycle 25B L homeolog)
- cdc25b.S (cell division cycle 25B S homeolog)
- cdc25c.L (cell division cycle 25C L homeolog)
- cdc25c.S (cell division cycle 25C S homeolog)
- cxcl8a.L (C-X-C motif chemokine ligand 8a gene 1 L homeolog)
- cxcl8a.S (C-X-C motif chemokine ligand 8a gene 1 S homeolog)
- il1b.L (interleukin 1 beta L homeolog)
- il1b.S (interleukin 1 beta S homeolog)
- mbl2.L (mannose binding lectin 2 L homeolog)
- mhc1-uaa.L (major histocompatibility complex, class I, UA alpha chain L homeolog)
- mmp13.S (matrix metallopeptidase 13 S homeolog)
- nos3.L (nitric oxide synthase 3 L homeolog)
- tnf.L (tumor necrosis factor L homeolog)
- tnf.S (tumor necrosis factor S homeolog)
